Organism: Homo sapiens
Source: Gene Ontology annotations
Aspect: molecular function
Evidence codes: IMP mutant phenotype; ISS sequence or structural similarity; TAS traceable author statement

Genes annotated directly (2):
- IPMK (inositol polyphosphate multikinase): enables, IMP PMID:29883610; TAS; ISS
- ITPK1 (inositol-tetrakisphosphate 1-kinase): enables, IMP PMID:29883610

GO term: inositol-1,3,4,5-tetrakisphosphate 6-kinase activity
Catalysis of the reaction: 1D-myo-inositol 1,3,4,5-tetrakisphosphate + ATP = 1D-myo-inositol 1,3,4,5,6-pentakisphosphate + ADP + H+.
Identifier: GO:0000825
Synonyms: inositol 1,3,4,5-tetrakisphosphate 6-kinase activity
Parent terms: is a inositol tetrakisphosphate kinase activity
